nasal epithelium
Mus musculus, Alliance of Genome Resources curated wild-type expression

Identifier: EMAPA:35958
Parent terms: is a sensory organ epithelium; part of nose
Child terms with annotated genes: nasal pit epithelium (3090); nasal cavity epithelium (3206); nasal septum epithelium (22); vomeronasal organ epithelium (67); naris epithelium (72); nasal process epithelium (8)
Aspect: anatomical structure
Further genes annotated only to more specific terms: 3154

Genes expressed here (144):
- Adh7 (alcohol dehydrogenase 7 (class IV), mu or sigma polypeptide): (TS22, RNA in situ) PMID:8892527
- Tgfb2 (transforming growth factor, beta 2): (TS17, RNA in situ) PMID:1373953
- Dmrta2 (doublesex and mab-3 related transcription factor like family A2): (TS22, RNA in situ) PMID:41630050; (TS20, RNA in situ) PMID:41630050
- Lrrn3 (leucine rich repeat protein 3, neuronal): (TS21, RNA in situ) PMID:14643680
- Atxn2 (ataxin 2): (TS26, RNA in situ) PMID:16765103
- Rbm24 (RNA binding motif protein 24): (TS17, immunohistochemistry) PMID:30133047; (TS19, immunohistochemistry) PMID:30133047
- Bmp6 (bone morphogenetic protein 6): (TS23, immunohistochemistry) PMID:8421061
- Gnrh1 (gonadotropin releasing hormone 1): (TS19, immunohistochemistry) PMID:31355196
- Tcim (transcriptional and immune response regulator): (TS22, RNA in situ) PMID:25391964
- Pdgfra (platelet derived growth factor receptor, alpha polypeptide): (TS22, immunohistochemistry) PMID:7649812; (TS21, immunohistochemistry) PMID:7649812; 2 more
- Lrrc23 (leucine rich repeat containing 23): (TS23, RNA in situ) PMID:37709732
- Pdgfa (platelet derived growth factor, alpha): (TS23, immunohistochemistry) PMID:7649812
- Mir130a (microRNA 130a): (TS20, RNA in situ) PMID:27471470
- Nhlh2 (nescient helix loop helix 2): (TS20, RNA in situ) PMID:1633105
- Xrcc5 (X-ray repair complementing 5): (TS26, immunohistochemistry) PMID:14576192
- Fzd3 (frizzled class receptor 3): (TS17, RNA in situ) PMID:16487141
- Adh1 (alcohol dehydrogenase 1 (class I)): (TS22, RNA in situ) PMID:8892527; (TS24, RNA in situ) PMID:8892527
- Timp2 (tissue inhibitor of metalloproteinase 2): (TS20, RNA in situ) PMID:9325265
- Fgfr2 (fibroblast growth factor receptor 2): (TS23, RNA in situ) PMID:38921483
- Mir27b (microRNA 27b): (TS20, RNA in situ) PMID:27471470
- Lztfl1 (leucine zipper transcription factor-like 1): (TS26, RNA in situ) PMID:16765103
- Jag2 (jagged 2): (TS16, RNA in situ) PMID:9716668
- Notch1 (notch 1): (TS19, immunohistochemistry) PMID:17685488
- Mecp2 (methyl CpG binding protein 2): (TS28, RNA in situ) PMID:10369871
- Grb7 (growth factor receptor bound protein 7): (TS22, immunohistochemistry) PMID:39343875
- Brpf1 (bromodomain and PHD finger containing, 1): (TS22, knock-in reporter) PMID:24646517; (TS25, knock-in reporter) PMID:24646517; 2 more
- Map1b (microtubule-associated protein 1B): (TS17, immunohistochemistry) PMID:8651505; (TS19, immunohistochemistry) PMID:8651505
- Cyp11a1 (cytochrome P450, family 11, subfamily a, polypeptide 1): (TS26, immunohistochemistry) PMID:14576192
- Pitx1 (paired-like homeodomain transcription factor 1): (TS19, RNA in situ) PMID:8755540
- Gdi2 (GDP dissociation inhibitor 2): (TS27, RNA in situ) PMID:7543319
- Adamtsl5 (ADAMTS-like 5): (TS24, RNA in situ) PMID:23010571; (TS24, immunohistochemistry) PMID:23010571
- Emx2 (empty spiracles homeobox 2): (TS19, RNA in situ) PMID:20667915; (TS20, RNA in situ) PMID:20667915
- Efnb2 (ephrin B2): (TS22, immunohistochemistry) PMID:8947026
- Six3 (sine oculis-related homeobox 3): (TS17, immunohistochemistry) PMID:16024294
- Mir130b (microRNA 130b): (TS20, RNA in situ) PMID:27471470
- Wnt10b (WNT family member 10B): (TS21, RNA in situ) PMID:19598129
- Six2 (sine oculis-related homeobox 2): (TS19, immunohistochemistry) PMID:9551859; (TS21, RNA in situ) PMID:20515681; 1 more
- Otx2 (orthodenticle homeobox 2): (TS20, RNA in situ) PMID:7779685; (TS20, RNA in situ) PMID:8101484; 1 more
- Cntf (ciliary neurotrophic factor): (TS26, RNA in situ) PMID:16765103
- Xbp1 (X-box binding protein 1): (TS24, RNA in situ) PMID:7693055
- Ahnak (AHNAK nucleoprotein): (TS22, immunohistochemistry) PMID:11284963
- Tcf7l2 (transcription factor 7 like 2, T cell specific, HMG box): (TS27, immunohistochemistry) PMID:17335794; (TS23, immunohistochemistry) PMID:17335794
- Pdgfrb (platelet derived growth factor receptor, beta polypeptide): (TS23, immunohistochemistry) PMID:7649812
- Pgk1 (phosphoglycerate kinase 1): (TS23, RNA in situ) PMID:18228199
- Gata3 (GATA binding protein 3): (TS18, RNA in situ) PMID:34272563
- Tgfbr2 (transforming growth factor, beta receptor II): (TS23, immunohistochemistry) PMID:9879710; (TS21, immunohistochemistry) PMID:9879710; 4 more
- Mapk4 (mitogen-activated protein kinase 4): (TS22, RNA in situ) PMID:16973613; (TS20, RNA in situ) PMID:16973613; 1 more
- Gas1 (growth arrest specific 1): (TS22, RNA in situ) PMID:27811357
- Hoxc6 (homeobox C6): (TS27, immunohistochemistry) PMID:26718736
- Hsp90aa1 (heat shock protein 90, alpha (cytosolic), class A member 1): (TS23, immunohistochemistry) PMID:12136260
- Sox2 (SRY (sex determining region Y)-box 2): (TS20, immunohistochemistry) PMID:17140559
- Meis2 (Meis homeobox 2): (TS19, RNA in situ) PMID:9337137
- Ptch1 (patched 1): (TS19, RNA in situ) PMID:9858693
- Hmga1 (high mobility group AT-hook 1): (TS20, RNA in situ) PMID:8957086
- Naip1 (NLR family, apoptosis inhibitory protein 1): (TS20, RNA in situ) PMID:11930148; (TS21, RNA in situ) PMID:11930148
- Smoc2 (SPARC related modular calcium binding 2): (TS22, knock-in reporter) PMID:32908163
- Shh (sonic hedgehog signaling molecule): (TS19, RNA in situ) PMID:9858693
- Ptch2 (patched 2): (TS19, RNA in situ) PMID:9858693
- Cdkn1c (cyclin dependent kinase inhibitor 1C): (TS20, RNA in situ) PMID:15888726
- Mir206 (microRNA 206): (TS20, RNA in situ) PMID:27471470
- Cfap57 (cilia and flagella associated protein 57): (TS22, RNA in situ) PMID:21574244
- Brpf3 (bromodomain and PHD finger containing, 3): (TS24, knock-in reporter) PMID:26677226
- Tead4 (TEA domain family member 4): (TS23, RNA in situ) PMID:8702974
- Pax6 (paired box 6): (TS20, immunohistochemistry) PMID:17140559; (TS19, immunohistochemistry) PMID:30133047; 2 more
- Mapk6 (mitogen-activated protein kinase 6): (TS20, RNA in situ) PMID:16973613; (TS22, RNA in situ) PMID:16973613; 1 more
- Lnx1 (ligand of numb-protein X 1): (TS23, RNA in situ) PMID:11922143
- Foxj1 (forkhead box J1): (TS28, immunohistochemistry) PMID:10423398; (TS24, immunohistochemistry) PMID:18723525; 2 more
- Dmrt2 (doublesex and mab-3 related transcription factor 2): (TS20, RNA in situ) PMID:41630050
- Mir205 (microRNA 205): (TS22, knock-in reporter) PMID:24116130
- Mir133b (microRNA 133b): (TS20, RNA in situ) PMID:27471470
- Ebf2 (early B cell factor 2): (TS20, RNA in situ) PMID:9211912
- Vim (vimentin): (TS17, immunohistochemistry) PMID:8651505
- Neurod1 (neurogenic differentiation 1): (TS17, RNA in situ) PMID:7754368; (TS19, RNA in situ) PMID:7754368
- Fut4 (fucosyltransferase 4): (TS21, immunohistochemistry) PMID:21385876
- Meox2 (mesenchyme homeobox 2): (TS21, RNA in situ) PMID:9118475
- Ccnd1 (cyclin D1): (TS23, immunohistochemistry) PMID:17335794; (TS27, immunohistochemistry) PMID:17335794
- Scube3 (signal peptide, CUB domain, EGF-like 3): (TS21, knock-in reporter) PMID:20957652
- Sox11 (SRY (sex determining region Y)-box 11): (TS26, RNA in situ) PMID:9632656; (TS24, RNA in situ) PMID:9632656
- Wnt2b (wingless-type MMTV integration siteWNT): (TS17, RNA in situ) PMID:9584130
- Ahr (aryl-hydrocarbon receptor): (TS23, RNA in situ) PMID:8589437
- Mir23b (microRNA 23b): (TS21, RNA in situ) PMID:27471470; (TS20, RNA in situ) PMID:27471470
- Aldh1a3 (aldehyde dehydrogenase family 1, subfamily A3): (TS24, RNA in situ) PMID:11744377; (TS20, immunohistochemistry) PMID:15269172
- Tubb4b (tubulin, beta 4B class IVB): (TS27, immunohistochemistry) PMID:10423398; (TS28, immunohistochemistry) PMID:10423398
- Cdh1 (cadherin 1): (TS23, RNA in situ) PMID:14697364; (TS24, immunohistochemistry) PMID:18192284; 1 more
- Pou2f1 (POU domain, class 2, transcription factor 1): (TS20, immunohistochemistry) PMID:17140559
- Lrrk1 (leucine-rich repeat kinase 1): (TS20, RNA in situ) PMID:23675505
- Otx1 (orthodenticle homeobox 1): (TS20, RNA in situ) PMID:7779685; (TS20, RNA in situ) PMID:8101484; 1 more
- Rogdi (rogdi homolog): (TS20, RNA in situ) PMID:38172607
- Six1 (sine oculis-related homeobox 1): (TS19, RNA in situ) PMID:17880938
- Krt14 (keratin 14): (TS27, immunohistochemistry) PMID:17335794
- Foxg1 (forkhead box G1): (TS20, knock-in reporter) PMID:7605629; (TS17, knock-in reporter) PMID:7605629
- Xrcc6 (X-ray repair cross complementing 6): (TS26, immunohistochemistry) PMID:14576192
- Ldb2 (LIM domain binding 2): (TS23, RNA in situ) PMID:10431247
- Rlim (ring finger protein, LIM domain interacting): (TS23, RNA in situ) PMID:10431247
- Pou2f2 (POU domain, class 2, transcription factor 2): (TS24, RNA in situ) PMID:1550677
- Tgfbr3 (transforming growth factor, beta receptor III): (TS22, immunohistochemistry) PMID:10949049
- Shroom2 (shroom family member 2): (TS28, immunohistochemistry) PMID:17666436
- Tgfb3 (transforming growth factor, beta 3): (TS22, immunohistochemistry) PMID:23089732
- Mmp14 (matrix metallopeptidase 14 (membrane-inserted)): (TS20, RNA in situ) PMID:9325265
- Ephb2 (Eph receptor B2): (TS22, knock-in reporter) PMID:8947026
- Tubb4a (tubulin, beta 4A class IVA): (TS28, immunohistochemistry) PMID:10423398; (TS27, immunohistochemistry) PMID:10423398
- Kif26a (kinesin family member 26A): (TS22, RNA in situ) PMID:41360914; (TS27, RNA in situ) PMID:41360914
- Dynlrb2 (dynein light chain roadblock-type 2): (TS23, RNA in situ) PMID:37709732
- Nr3c1 (nuclear receptor subfamily 3, group C, member 1): (TS22, immunohistochemistry) PMID:8071426; (TS23, RNA in situ) PMID:8071426; 1 more
- Muc5b (mucin 5, subtype B, tracheobronchial): (TS28, immunohistochemistry) PMID:28294161; (TS28, knock-in reporter) PMID:28294161
- Rian (RNA imprinted and accumulated in nucleus): (TS23, RNA in situ) PMID:21305344
- Lef1 (lymphoid enhancer binding factor 1): (TS23, immunohistochemistry) PMID:17335794
- Fgf8 (fibroblast growth factor 8): (TS17, RNA in situ) PMID:12086465; (TS18, RNA in situ) PMID:15615879
- Rgmb (repulsive guidance molecule family member B): (TS22, RNA in situ) PMID:15053976
- Kirrel2 (kirre like nephrin family adhesion molecule 2): (TS24, RNA in situ) PMID:22205279
- Mir24-1 (microRNA 24-1): (TS20, RNA in situ) PMID:27471470
- Nrbp2 (nuclear receptor binding protein 2): (TS22, RNA in situ) PMID:18619852
- Lmo4 (LIM domain only 4): (TS17, RNA in situ) PMID:10512198; (TS27, RNA in situ) PMID:10512198
- Set (SET nuclear proto-oncogene): (TS24, RNA in situ) PMID:11931383
- Mid2 (midline 2): (TS22, RNA in situ) PMID:10400986
- Ldb1 (LIM domain binding 1): (TS23, RNA in situ) PMID:10431247
- Pdgfb (platelet derived growth factor subunit B): (TS22, immunohistochemistry) PMID:7649812; (TS21, immunohistochemistry) PMID:7649812; 1 more
- Hspb8 (heat shock protein family B (small) member 8): (TS19, RNA in situ) PMID:22213583
- Tgfbr1 (transforming growth factor, beta receptor I): (TS23, immunohistochemistry) PMID:9879710; (TS23, immunohistochemistry) PMID:10949049; 6 more
- Mapkapk5 (MAP kinase-activated protein kinase 5): (TS20, RNA in situ) PMID:16973613; (TS24, RNA in situ) PMID:16973613; 1 more
- Nrg1 (neuregulin 1): (TS18, RNA in situ) PMID:8302832
- Usp8 (ubiquitin specific peptidase 8): (TS20, immunohistochemistry) PMID:20633544
- Grb14 (growth factor receptor bound protein 14): (TS22, immunohistochemistry) PMID:39343875
- Tfdp1 (transcription factor Dp 1): (TS20, RNA in situ) PMID:9000141
- Cfap157 (cilia and flagella associated protein 157): (TS26, RNA in situ) PMID:27965440
- Ncam1 (neural cell adhesion molecule 1): (TS19, immunohistochemistry) PMID:8651505
- Dmrt3 (doublesex and mab-3 related transcription factor 3): (TS20, RNA in situ) PMID:41630050; (TS22, RNA in situ) PMID:41630050
- Mga (MAX gene associated): (TS20, knock-in reporter) PMID:29066359
- Gdi1 (GDP dissociation inhibitor 1): (TS27, RNA in situ) PMID:7543319
- Sdc1 (syndecan 1): (TS22, immunohistochemistry) PMID:9712528
- Pomc (pro-opiomelanocortin-alpha): (TS25, RNA in situ) PMID:29316344; (TS21, RNA in situ) PMID:29316344
- Deup1 (deuterosome assembly protein 1): (TS23, RNA in situ) PMID:37709732
- Chd7 (chromodomain helicase DNA binding protein 7): (TS22, knock-in reporter) PMID:17334657; (TS20, knock-in reporter) PMID:17334657
- Kctd1 (potassium channel tetramerisation domain containing 1): (TS22, RNA in situ) PMID:33460639
- Skil (SKI-like proto-oncogene): (TS20, RNA in situ) PMID:8834472
- Mir335 (microRNA 335): (TS20, RNA in situ) PMID:27471470
- Yeats4 (YEATS domain containing 4): (TS22, RNA in situ) PMID:33460639
- Efnb1 (ephrin B1): (TS22, immunohistochemistry) PMID:8947026
- Mmp17 (matrix metallopeptidase 17): (TS22, knock-in reporter) PMID:28926609
- Pdlim3 (PDZ and LIM domain 3): (TS21, RNA in situ) PMID:25391964
- Mycl (Mycl proto-oncogene, bHLH transcription factor): (TS20, RNA in situ) PMID:8657155; (TS23, RNA in situ) PMID:8657155
- Coro1b (coronin, actin binding protein 1B): (TS23, immunohistochemistry) PMID:23562652
- Dmrta1 (doublesex and mab-3 related transcription factor like family A1): (TS22, RNA in situ) PMID:41630050; (TS20, RNA in situ) PMID:41630050
- Mir214 (microRNA 214): (TS17, RNA in situ) PMID:20534588
